negative regulation of mesoderm development
Homo sapiens, Gene Ontology annotations

Any process that stops, prevents or reduces the frequency, rate or extent of mesoderm development.

Identifier: GO:2000381
Parent terms: is a negative regulation of developmental process; is a regulation of mesoderm development
Regulates: negatively regulates mesoderm development
Aspect: biological process
Evidence codes: IEA electronic annotation; IMP mutant phenotype; ISS sequence or structural similarity

Genes annotated directly (2):
- CER1 (cerberus 1, DAN family BMP antagonist): involved in, IMP PMID:9660951; ISS; IEA
- RPS6KA6 (ribosomal protein S6 kinase A6): involved in, ISS
